# Klf1 (Kruppel-like transcription factor 1 (erythroid))

Organism: Mus musculus
Source: RegNetwork

Targets (5):
- Gata1 (GATA binding protein 1)
- Spta1 (spectrin alpha, erythrocytic 1)
- Clca1 (chloride channel accessory 1)
- Smarca4 (SWI/SNF related, matrix associated, actin dependent regulator of chromatin, subfamily a, member 4)
- Gata2 (GATA binding protein 2)
